Organism: Mus musculus
Source: Mouse Genome Informatics, Mammalian Phenotype annotations of single-gene genotypes

Genes whose perturbation gives this phenotype (3):
- Mks1 (MKS transition zone complex subunit 1): Mks1<hlb614>/Mks1<hlb614> PMID:21045211
- Sdccag8 (serologically defined colon cancer antigen 8): Sdccag8<em2Lji>/Sdccag8<em2Lji> PMID:35503560
- Tmem216 (transmembrane protein 216): Tmem216<em1Cya>/Tmem216<em1Cya> PMID:38261656

Phenotype: decreased kidney epithelial cell primary cilium length
decreased length of the cilia on cells of the renal tubule or collecting duct
Identifier: MP:0020383
Synonyms: short kidney epithelial cell primary cilium
Parent terms: is a abnormal kidney epithelial cell primary cilium morphology
